Organism: Rattus norvegicus
Source: Gene Ontology annotations
Aspect: biological process
Evidence codes: IMP mutant phenotype; ISO sequence orthology

Genes annotated directly (4):
- Ackr3 (atypical chemokine receptor 3): involved in, IMP PMID:24924806
- Cxcr4 (C-X-C motif chemokine receptor 4): involved in, IMP PMID:24924806
- Fbxo5 (F-box protein 5): involved in, ISO
- Mapt (microtubule-associated protein tau): involved in, IMP PMID:40413470

GO term: positive regulation of mesenchymal stem cell migration
Any process that activates or increases the frequency, rate or extent of mesenchymal stem cell migration.
Identifier: GO:1905322
Synonyms: up regulation of mesenchymal stem cell migration; up-regulation of mesenchymal stem cell migration; upregulation of mesenchymal stem cell migration
Parent terms: is a positive regulation of cell migration; is a regulation of mesenchymal stem cell migration
Regulates: positively regulates mesenchymal stem cell migration
